Organism: Homo sapiens
Source: Enrichr library GTEx Aging Signatures 2021
Set type: genes differentially expressed between older and younger samples
Resource: https://gtexportal.org/

Up-regulated or higher (250):
ABCB5, ACAN, ACTBL2, ACTR1AP1, ADGRE3, ADGRF5P1, ALAS2, AMPD1, ANKRD44-AS1, APOB, APOF, ARHGAP36, ARPP21, ARX, ASB5, ATP12A, ATP2B3, BFSP2, BMPR1AP1, BMPR1B, BMS1P22, CAMKV, CAP2P1, CAPN13, CCDC196,
CCDC54, CCL3L3, CCN1, CEACAM3, CELA2A, CENPCP1, CES1P1, CFAP418-AS1, CFAP95, CHRNA1, CHRND, CLC, CMA1, CP, CPAMD8, CRB3P1, CRP, CSRP3, CXCR1, CXCR2, CYP4F60P, DDX4, DGKB, DIAPH1-AS1, DIAPH2-AS1,
DOCK4-AS1, DUXAP8, EGFR-AS1, EIF3EP4, EIF4A1P7, EIF4BP2, ENPP7P14, ENPP7P9, EPHA5, ERN2, EYA4, FAM41C, FCAR, FCRL5, FGA, FGB, FILNC1, FLVCR2-AS1, FOSB, FUT9, GABRA4, GABRB2, GATA5, GDF15, GGTLC3,
GGTLC5P, GLB1L3, GPC5, GPR52, GTF2IRD1P1, GUSBP3, GXYLT1P5, H2BC18, H2BC26, H2BC7, HBA1, HBA2, HBB, HBD, HBG1, HBG2, HBQ1, HNRNPA3P14, HORMAD1, HTR6, IFNE, IL2, IL20, INSM2, JCHAIN,
KAT7P1, KC6, KLHL40, KLRC2, KRT18P61, LHX8, LINC00261, LINC00670, LINC00677, LINC01291, LINC01482, LINC01484, LINC02471, LINC02912, LNCOG, LOC100132857, LOC100133252, LOC100419679, LOC100419830, LOC100421093, LOC100421840, LOC100422687, LOC100533848, LOC101927023, LOC101927227,
LOC101927839, LOC101928988, LOC103171574, LOC107986032, LOC340268, LOC400036, LOC653653, LPA, LRRC19, LRRC52, LRRC52-AS1, MROH2A, MS4A3, MTATP8P2, MTCO1P31, MTND1P23, MTND4P23, MTND4P24, MTND5P12, MTRNR2L6, MTUS2, MUC16, MZB1, NAA11, NDUFA9P1,
NEURL3, NME8, NPFFR1, NSRP1P1, NXF3, OLIG1, ONECUT3, OPN4, OR1H1P, OR2A12, OR4F5, OR5BT1P, OR6E1P, OR7E28P, PCDH10-DT, PCDHA8, PNLIP, POTEI, POU3F4, POU5F1P4, POU5F1P6, POU5F2, PPBP, PPIAP52, PPP1R3A,
PRAME, PRKAR1AP1, PROK2, PTCHD4, PURPL, QRFPR, RAD17P1, RAG2, RBBP8P2, RBMS3-AS1, REXO6P, RHOXF1-AS1, RN7SL233P, RN7SL368P, RN7SL517P, RNU2-51P, RNY1P13, RPL10AP1, RPL15P16, RPL18AP2, RPL21P29, RPL21P63, RPL23AP18, RPL26P36, RPL27P9,
RPL5P18, RPL7AP22, RPL7AP65, RPS12P5, RPS15AP16, RPS15AP26, RPS4XP20, RPSAP53, SAA4, SAMD7, SEC24AP1, SETSIP, SFTPA1, SFTPA2, SH3GL3, SHANK2-AS3, SIX3, SLC27A6, SLC2A14, SLC34A2, SLC36A2, SLC6A15, SLITRK5, SMPX, SMYD1,
SNHG27, SNORD19B, SPAG6, SPHKAP, SPTA1, STMN2, TAS2R64P, TBR1, TMEM132E-DT, TMEM174, TMEM40, TNNI2, TNRC18P2, TOX3, TPSG1, TRDN, TRHDE, TRIM63, TSIX, UBE2Q1-AS1, UGT3A2, VGLL2, WNT10A, XIST, ZNF415P1

Down-regulated or lower (250):
FBLL1, LOC100129138, CUX2, MIR7-3HG, LINC01638, LINC00278, CDK15, CYP11A1, TMPRSS12, PHEX, LINC01060, LINC01446, HTR4, UMODL1, LINC02133, NXPH4, HMGN1P17, LOC100422399, SCTR-AS1, LOC100420880, LOC283194, IHH, LOC400553, SYT3, ANGPTL4,
LOC100421622, ZFY-AS1, SLC28A1, LINC02037, SYT13, POU3F2, RPS4Y1, LINC02371, BIRC7, LINC01504, CHRNA9, ACTBP14, PCDH11Y, LOC283387, KDM5D, SPRR3, UMODL1-AS1, DDX3Y, NPPB, LINC02048, DNAAF6, KCNG3, FTLP16, MIR302CHG, SLC25A47,
COL25A1-DT, ZNF648, LINC01755, NLGN4Y, A1CF, FABP5, UICLM, USP9Y, CD109-AS1, GJA3, AQP5, GRAPL, LINC01559, ASPNAT, LINC00543, ZFY, ZG16B, SCD, LINC02817, PNMA8C, LINC01168, TECTB, LRRC10B, GLP2R, NPY2R,
SLC27A2, RPL9P33, ZDHHC19, TBL1Y, RN7SL336P, ABCC6P2, SIGLEC12, ARMC3, NTS, KRT13, CALB2, EMC1-AS1, TAC1, FTCD, LY6G6D, TSTD3P, CTAGE15, LINC02526, MYEOV, MIR205HG, RNU4-2, ZNF730, BEND4, PRR9, DEFA5,
HOXC-AS1, LINC02356, HLA-DQA2, SULT1E1, SAA1, ANKRD30BL, PI15, PLA2G3, LOC101927571, C6orf52, TMSB4Y, ACY3, BPIFA1, LINC01960, ADIPOQ, LINC01625, WFDC13, AQP7P2, LOC102724050, LRRC55, STON1-GTF2A1L, PIGQP1, LOC101927143, IRX1, LOC101927661,
AKR1B15, C1orf87, LINC01603, ALX4, BPIFB2, UGT1A1, HS6ST2, TM4SF1-AS1, HHIPL2, GAL, APOC1, TBX5-AS1, CPA5, APLN, IL12A-AS1, POSTN, RDH12, NUTM2A, USH1C, HMGCS2, LOC107985433, TBX5, THRSP, OR1E1, PRKY,
TXLNGY, SLC45A2, KIF19, GJA4, LOC101928304, TTTY14, RN7SKP160, HPGD, ERVV-1, NPPC, LOC101927636, CIDEA, WT1, SYCE1, CIB4, LINC01117, TRARG1, FAM171A2, KRT16, IL11, C19orf81, KCNK9, RIMBP3, RBP4, MAG,
LINC02724, HOXB8, BOLA2B, TP53TG3D, GYG2P1, SMTNL1, HOXB5, PROKR1, SCGN, BCORP1, PAWRP1, OLFM3, EIF1AY, EREG, LINC01483, CYYR1-AS1, LINC02869, SBK2, LOC101927476, OR7D2, FABP4, LOC105375519, PPP4R1-AS1, LOC101928932, LOC101927354,
PALM3, NWD2, APLNR, GDF3, UTY, SSTR2, MMP1, DPP10, CNMD, IGLON5, AMELY, LOC100128317, CD22, GSDMC, SFTA1P, GABRG3, MUC7, CRISP2, LINC01785, CLVS1, SEPTIN7P11, MAP3K2-DT, HPDL, LINC02961, KRT78,
ZNF723, PYY, DNER, CD300LG, TNR, HSFX3, DPP10-AS1, LEMD1-DT, KCNK16, HAR1B, OR3A2, TGM5, CRNN, CIDEC, H1-5, FATE1, SOSTDC1, KLK13, CBLN2, RPL21P2, CIR1P2, AQP5-AS1, HLA-DQB2, SPATC1L, CCL26

Set: GTEx Thyroid 20-29 vs 40-49
